Organism: Schizosaccharomyces pombe
Source: PomBase single-locus phenotype annotations

Genes whose perturbation gives this phenotype (15):
- bgs2 (spore wall 1,3-beta-glucan synthase catalytic subunit Bgs2): bgs2::his3 (disruption, Null, cell growth assay) PMID:11069657; bgs2+ (wild_type, Overexpression, cell growth assay) PMID:11069657
- chs1 (chitin synthase I): chs1delta (deletion, cell growth assay) PMID:10632879
- exg1 (cell wall glucan 1,6-beta-glucosidase Exg1): exg1delta (deletion, cell growth assay) PMID:20852022
- exg2 (glucan glucosidase exg2): exg2delta (deletion, cell growth assay) PMID:20852022
- exg3 (cell wall glucan 1,3-beta-glucosidase Exg3): exg3delta (deletion, cell growth assay) PMID:20852022
- mok11 (cell wall alpha-1,3-glucan synthase Mok11): mok11delta (deletion, cell growth assay) PMID:16420355
- mok12 (spore wall alpha-1,3-glucan synthase Mok12): mok12delta (deletion, cell growth assay) PMID:16420355
- mok13 (cell wall alpha-1,3-glucan synthase Mok13): mok13delta (deletion, cell growth assay) PMID:16420355
- mok14 (spore wall alpha-1,4-glucan synthase, meiotic Mok14): mok14delta (deletion, cell growth assay) PMID:16420355
- pck2 (protein kinase C Pck2): pck2+ (wild_type, Knockdown, cell growth assay) PMID:10504305; pck2::LEU2 (disruption, Not assayed or wild type, cell growth assay) PMID:10504305
- rho1 (Rho family GTPase Rho1): rho1+ (wild_type, Overexpression, cell growth assay) PMID:9372443; rho1-V39T (amino_acid_mutation, Overexpression, cell growth assay) PMID:9372443
- smp1 (protein Smp1): smp1delta (deletion, microscopy) PMID:30925937
- smp2 (protein smp2): smp2delta (deletion, microscopy) PMID:30925937
- smp4 (protein Smp4): smp4delta (deletion, microscopy) PMID:30925937
- SPOM_SPBC30B4.09 (uncharacterized protein): SPBC30B4.09delta (deletion, microscopy) PMID:30925937

Phenotype: normal growth on Calcofluor White
A phenotype in which vegetative cell population growth is normal (i.e. indistinguishable from wild type) in a medium containing Calcofluor White.
Identifier: FYPO:0002161
Synonyms: normal cell population growth in presence of Calcofluor White; normal cell population growth on Calcofluor White; normal vegetative cell population growth on Calcofluor White
Parent terms: is a normal vegetative cell population growth
